Ochotona curzoniae: curated Gene Ontology annotations
Source: UniProt-GOA
Evidence codes: ISS sequence or structural similarity

angiogenesis (biological process, GO:0001525)
- B2C4J6 (Vascular permeability factor): involved in, ISS

cell migration involved in sprouting angiogenesis (biological process, GO:0002042)
- B2C4J6: involved in, ISS

cellular response to hypoxia (biological process, GO:0071456)
- B2C4J6: involved in, ISS

endothelial cell chemotaxis (biological process, GO:0035767)
- B2C4J6: involved in, ISS

macrophage differentiation (biological process, GO:0030225)
- B2C4J6: involved in, ISS

monocyte differentiation (biological process, GO:0030224)
- B2C4J6: involved in, ISS

negative regulation of apoptotic process (biological process, GO:0043066)
- B2C4J6: involved in, ISS

phospholipase C-activating G protein-coupled receptor signaling pathway (biological process, GO:0007200)
- B2C4J6: involved in, ISS

positive regulation of MAPK cascade (biological process, GO:0043410)
- B2C4J6: involved in, ISS

positive regulation of angiogenesis (biological process, GO:0045766)
- B2C4J6: involved in, ISS

positive regulation of blood vessel endothelial cell migration (biological process, GO:0043536)
- B2C4J6: involved in, ISS

positive regulation of cell adhesion (biological process, GO:0045785)
- B2C4J6: involved in, ISS

positive regulation of cell migration involved in sprouting angiogenesis (biological process, GO:0090050)
- B2C4J6: involved in, ISS

positive regulation of cell population proliferation (biological process, GO:0008284)
- B2C4J6: involved in, ISS

positive regulation of cell proliferation by VEGF-activated platelet derived growth factor receptor signaling pathway (biological process, GO:0038091)
- B2C4J6: involved in, ISS

positive regulation of endothelial cell migration (biological process, GO:0010595)
- B2C4J6: involved in, ISS

positive regulation of endothelial cell proliferation (biological process, GO:0001938)
- B2C4J6: involved in, ISS

positive regulation of positive chemotaxis (biological process, GO:0050927)
- B2C4J6: involved in, ISS

positive regulation of receptor internalization (biological process, GO:0002092)
- B2C4J6: involved in, ISS

positive regulation of transcription by RNA polymerase II (biological process, GO:0045944)
- B2C4J6: involved in, ISS

regulation of cell shape (biological process, GO:0008360)
- B2C4J6: involved in, ISS

removal of superoxide radicals (biological process, GO:0019430)
- MB (Myoglobin): involved in, ISS

response to hypoxia (biological process, GO:0001666)
- B2C4J6: involved in, ISS

vascular endothelial growth factor receptor signaling pathway (biological process, GO:0048010)
- B2C4J6: involved in, ISS

chemoattractant activity (molecular function, GO:0042056)
- B2C4J6: enables, ISS

cytokine activity (molecular function, GO:0005125)
- B2C4J6: enables, ISS

fibronectin binding (molecular function, GO:0001968)
- B2C4J6: enables, ISS

growth factor activity (molecular function, GO:0008083)
- B2C4J6: enables, ISS

heparin binding (molecular function, GO:0008201)
- B2C4J6: enables, ISS

nitrite reductase activity (molecular function, GO:0098809)
- MB: enables, ISS

oxygen carrier activity (molecular function, GO:0005344)
- MB: enables, ISS

peroxidase activity (molecular function, GO:0004601)
- MB: enables, ISS

platelet-derived growth factor receptor binding (molecular function, GO:0005161)
- B2C4J6: enables, ISS

receptor ligand activity (molecular function, GO:0048018)
- B2C4J6: enables, ISS

vascular endothelial growth factor receptor 1 binding (molecular function, GO:0043183)
- B2C4J6: enables, ISS

vascular endothelial growth factor receptor 2 binding (molecular function, GO:0043184)
- B2C4J6: enables, ISS

vascular endothelial growth factor receptor binding (molecular function, GO:0005172)
- B2C4J6: enables, ISS

cell surface (cellular component, GO:0009986)
- B2C4J6: located in, ISS

cytoplasm (cellular component, GO:0005737)
- B2C4J6: located in, ISS

extracellular region (cellular component, GO:0005576)
- B2C4J6: located in, ISS

mitochondrial inner membrane (cellular component, GO:0005743)
- MT-CYB (Cytochrome b): located in, ISS

sarcoplasm (cellular component, GO:0016528)
- MB: located in, ISS

secretory granule (cellular component, GO:0030141)
- B2C4J6: located in, ISS
